# Oocyte Degeneration MP:0009093

Organism: Mus musculus
Source: Enrichr library MGI Mammalian Phenotype Level 4 2024
Set type: genes associated with a phenotype
Resource: http://www.informatics.jax.org/

Genes (14):
Cpeb3 Elavl2 Foxc1 Foxo3 Fshr Lhx8 Lsm14b Nobox Ggt1 Scarb1 Tbpl2 Tex12 Tmco1 Wnt4
